GO term: biotin carboxylase activity
Species: Aspergillus nidulans FGSC A4
Database: Gene Ontology annotations
Description: Catalysis of the reaction: ATP + biotin-carboxyl-carrier protein + CO2 = ADP + phosphate + carboxybiotin-carboxyl-carrier protein.
Identifier: GO:0004075
Parent terms: is a ligase activity, forming carbon-nitrogen bonds
Aspect: molecular function
Evidence codes: IEA electronic annotation

Genes annotated directly: enables, IEA (5):
ANIA_04690, ANIA_06126, ANIA_10656, ANIA_11009, ANIA_04462
